# death receptor activity

Organism: Xenopus tropicalis
Source: Gene Ontology annotations
Aspect: molecular function
Evidence codes: IBA biological aspect of ancestor

Combining with an extracellular messenger (called a death ligand), and transmitting the signal from one side of the plasma membrane to the other to initiate apoptotic or necrotic cell death.

Genes annotated directly (2):
- ngfr (nerve growth factor receptor): enables, IBA
- nradd (neurotrophin receptor associated death domain): enables, IBA

Further genes annotated to more specific terms (5):
tnfrsf10b tnfrsf4 tnfrsf1a tnfrsf11a fas

Identifier: GO:0005035
Parent terms: is a transmembrane signaling receptor activity
Child terms with annotated genes: tumor necrosis factor receptor activity (5)
